# muscle of seminal vesicle

Organism: Mus musculus
Source: Alliance of Genome Resources curated wild-type expression
Aspect: anatomical structure

Genes expressed here (49):
- Axin2 (axin 2): (TS28, RNA in situ); (TS25, RNA in situ)
- Tmprss2 (transmembrane protease, serine 2): (TS25, RNA in situ)
- Wnt2b (wingless-type MMTV integration siteWNT): (TS28, RNA in situ)
- Wnt5a (WNT family member 5A): (TS28, RNA in situ); (TS25, RNA in situ)
- Tdg (thymine DNA glycosylase): (TS25, RNA in situ) PMID:23920106; (TS28, RNA in situ) PMID:23920106
- Smug1 (single-strand selective monofunctional uracil DNA glycosylase): (TS28, RNA in situ) PMID:23920106
- Apobec3 (apolipoprotein B mRNA editing enzyme, catalytic polypeptide 3): (TS25, RNA in situ) PMID:23920106
- Kit (Kit proto-oncogene receptor tyrosine kinase): (TS25, RNA in situ); (TS25, RNA in situ) PMID:21905163
- Wnt2 (WNT family member 2): (TS25, RNA in situ)
- Itga4 (integrin alpha 4): (TS25, RNA in situ)
- Ceacam10 (CEA cell adhesion molecule 10): (TS28, RT-PCR) PMID:15901639; (TS28, immunohistochemistry) PMID:15901639
- Pms2 (PMS1 homolog2, mismatch repair system component): (TS28, RNA in situ) PMID:23920106; (TS25, RNA in situ) PMID:23920106
- Dnmt3b (DNA methyltransferase 3B): (TS26, RNA in situ); (TS25, RNA in situ) PMID:23920106; 2 more
- Ilf3 (interleukin enhancer binding factor 3): (TS25, RNA in situ); (TS25, RNA in situ) PMID:21905163
- Baalc (brain and acute leukemia, cytoplasmic): (TS28, immunohistochemistry) PMID:15749074
- Ror1 (receptor tyrosine kinase-like orphan receptor 1): (TS25, RNA in situ)
- Wnt11 (WNT family member 11): (TS25, RNA in situ)
- Apobec2 (apolipoprotein B mRNA editing enzyme, catalytic polypeptide 2): (TS25, RNA in situ) PMID:23920106; (TS28, RNA in situ) PMID:23920106
- Wt1 (WT1 transcription factor): (TS25, RNA in situ); (TS25, RNA in situ) PMID:21905163
- Acta2 (actin alpha 2, smooth muscle, aorta): (TS28, immunohistochemistry) PMID:21936019; (TS25, immunohistochemistry) PMID:21936019
- Wnt9a (WNT family member 9A): (TS28, RNA in situ); (TS25, RNA in situ)
- Actg2 (actin, gamma 2, smooth muscle, enteric): (TS25, RNA in situ); (TS25, RNA in situ) PMID:21905163
- Bmi1 (Bmi1 proto-oncogene, polycomb ring finger): (TS25, RNA in situ) PMID:21905163; (TS25, RNA in situ)
- Dnmt3a (DNA methyltransferase 3A): (TS28, RNA in situ); (TS26, RNA in situ); 4 more
- Fgf9 (fibroblast growth factor 9): (TS25, RNA in situ); (TS25, RNA in situ) PMID:21905163
- Rspo4 (R-spondin 4): (TS25, RNA in situ); (TS28, RNA in situ)
- Apobec1 (apolipoprotein B mRNA editing enzyme, catalytic polypeptide 1): (TS28, RNA in situ) PMID:23920106
- Mbd4 (methyl-CpG binding domain protein 4): (TS25, RNA in situ) PMID:23920106
- Tet2 (tet methylcytosine dioxygenase 2): (TS25, RNA in situ) PMID:23920106; (TS28, RNA in situ) PMID:23920106
- Cd34 (CD34 antigen): (TS25, RNA in situ)
- Wif1 (Wnt inhibitory factor 1): (TS28, RNA in situ)
- Rac1 (Rac family small GTPase 1): (TS25, RNA in situ); (TS25, RNA in situ) PMID:21905163
- Krt20 (keratin 20): (TS25, RNA in situ); (TS25, RNA in situ) PMID:21905163
- Lrp5 (low density lipoprotein receptor-related protein 5): (TS25, RNA in situ) PMID:21905163; (TS25, RNA in situ)
- Rspo3 (R-spondin 3): (TS25, RNA in situ); (TS28, RNA in situ)
- Dnmt1 (DNA methyltransferase 1): (TS26, RNA in situ); (TS28, RNA in situ) PMID:23920106; 3 more
- Cd24a (CD24a antigen): (TS25, RNA in situ); (TS25, RNA in situ) PMID:21905163
- Ror2 (receptor tyrosine kinase-like orphan receptor 2): (TS25, RNA in situ)
- Aicda (activation-induced cytidine deaminase): (TS28, RNA in situ) PMID:23920106
- Crabp1 (cellular retinoic acid binding protein I): (TS25, RNA in situ); (TS25, RNA in situ) PMID:21905163
- Wnt5b (WNT family member 5B): (TS25, RNA in situ)
- Sema3c (sema domain, immunoglobulin domain (Ig), short basic domain, secreted, (semaphorin) 3C): (TS25, RNA in situ) PMID:21905163
- Kdm1a (lysine (K)-specific demethylase 1A): (TS27, RNA in situ); (TS26, RNA in situ); 4 more
- Tet1 (tet methylcytosine dioxygenase 1): (TS25, RNA in situ) PMID:23920106; (TS28, RNA in situ) PMID:23920106
- Ebf3 (early B cell factor 3): (TS25, RNA in situ); (TS25, RNA in situ) PMID:21905163
- Fgf10 (fibroblast growth factor 10): (TS25, RNA in situ) PMID:21905163; (TS25, RNA in situ)
- Sox10 (SRY (sex determining region Y)-box 10): (TS25, RNA in situ) PMID:21905163; (TS25, RNA in situ)
- Wnt3a (WNT family member 3A): (TS25, RNA in situ); (TS28, RNA in situ)
- Rspo1 (R-spondin 1): (TS28, RNA in situ); (TS25, RNA in situ)

Identifier: EMAPA:29773
Parent terms: is a male lower urogenital tract muscle; part of seminal vesicle
